# embryonic/larval heart

Organism: Drosophila melanogaster
Source: Alliance of Genome Resources curated wild-type expression

The embryonic/larval dorsal vessel from the middle of A4 to its posterior tip. It is broader and has a larger lumen then the aorta. It is separated from the aorta by a single intracardial valve (Lehmacher et al., 2012).

Genes expressed here (32):
- rau (rau): (embryonic stage 17, RNA in situ) PMID:22814603; (embryonic stage 16, RNA in situ) PMID:22814603
- Wnt4 (Wnt oncogene analog 4): (embryonic stage 13, RNA in situ) PMID:26994311; (embryonic stage 16, RNA in situ) PMID:22371299
- robo2 (roundabout 2): (embryonic stage 16, RNA in situ) PMID:22814603; (embryonic stage 17, RNA in situ) PMID:22814603
- stg (string): (embryonic stage 17, RNA in situ) PMID:22814603; (embryonic stage 16, RNA in situ) PMID:22814603
- Delta (delta): (embryonic stage, in situ reporter) PMID:9409832
- tin (tinman): (embryonic stage 16, in situ reporter) PMID:18056427; (larval stage, in situ reporter) PMID:23445342; 2 more
- Mef2 (Myocyte enhancer factor 2): (embryonic stage, northern) PMID:7605749; (embryonic stage 17, RNA in situ) PMID:8052612; 10 more
- sli (slit): (embryonic stage 16, immunohistochemistry) PMID:23825967
- how (held out wings): (embryonic stage 17, RNA in situ) PMID:9118803; (embryonic stage 14, RNA in situ) PMID:9118803; 2 more
- CG3156 (uncharacterized protein): (embryonic stage 17, RNA in situ) PMID:22814603; (embryonic stage 16, RNA in situ) PMID:22814603
- Tina-1 (Troponin C-akin-1): (embryonic stage 16, RNA in situ) PMID:12397110
- SclB (Sarcolamban B): (larval stage, RNA in situ) PMID:23970561
- Tl (Toll): (embryonic stage, in situ reporter) PMID:1505024
- Act57B (Actin 57B): (embryonic stage 17, RNA in situ) PMID:11744367; (embryonic stage 16, in situ reporter) PMID:11744367; 2 more
- Mhc (Myosin heavy chain): (embryonic stage 16, immunohistochemistry) PMID:12397110
- abd-A (abdominal A): (embryonic stage 16, immunohistochemistry) PMID:26983369; (embryonic stage 16, immunohistochemistry) PMID:12397110
- nuf (nuclear fallout): (embryonic stage 16, RNA in situ) PMID:22814603; (embryonic stage 17, RNA in situ) PMID:22814603
- Dg (Dystroglycan): (embryonic stage 16, immunohistochemistry) PMID:23825967
- numb (numb): (embryonic stage 16, RNA in situ) PMID:22814603; (embryonic stage 17, RNA in situ) PMID:22814603
- phu (phurba tashi): (embryonic stage 17, RNA in situ) PMID:22814603; (embryonic stage 16, RNA in situ) PMID:22814603
- Hand (hand): (embryonic stage 15, RNA in situ) PMID:12424518; (third instar - uncleared gut stage, in situ reporter) PMID:21799905; 42 more
- Mp (Multiplexin): (embryonic stage 16, immunohistochemistry) PMID:23825967
- sd (scalloped): (embryonic stage 13, RNA in situ) PMID:18987343
- SclA (Sarcolamban A): (larval stage, RNA in situ) PMID:23970561
- Tg (Transglutaminase): (embryonic stage 15, RNA in situ) PMID:18627097; (embryonic stage 15, in situ reporter) PMID:18627097
- loh (lonely heart): (embryonic stage 15, RNA in situ) PMID:23874219; (embryonic stage 17, RNA in situ) PMID:23874219; 3 more
- arm (armadillo): (embryonic stage 16, immunohistochemistry) PMID:23825967
- stumps (stumps): (embryonic stage, RNA in situ) PMID:9809073
- pnt (pointed): (embryonic stage, in situ reporter) PMID:9409832
- bab2 (bric a brac 2): (embryonic stage 16, immunohistochemistry) PMID:18056427; (embryonic stage 15, immunohistochemistry) PMID:18056427; 1 more
- Traf4 (TNF-receptor-associated factor 4): (embryonic stage 16, RNA in situ) PMID:22814603; (embryonic stage 17, RNA in situ) PMID:22814603
- Ork1 (Open rectifier K[+] channel 1): (larval stage, RNA in situ) PMID:16890525

Further genes annotated to more specific terms (5):
- htl (heartless)
- Lim3 (Lim3)
- org-1 (optomotor-blind-related-gene-1)
- tup (tailup)
- Ubx (Ultrabithorax)

Identifier: FBbt:00001675
Synonyms: larval heart
Parent terms: is a multicellular structure; part of embryonic/larval dorsal vessel
Child terms with annotated genes: embryonic/larval heart visceral muscle cell (6)
